Organism: Homo sapiens
Source: Harmonizome dataset GeneSigDB Published Gene Signatures
Set type: PubMedID
Association: gene-PubMedID associations by PubMedID of publication reporting gene signature
Measurement: association by data aggregation

Genes (35):
- AK5 (adenylate kinase 5)
- ANKRD46 (ankyrin repeat domain 46)
- ANXA13 (annexin A13)
- CAMK2B (calcium/calmodulin dependent protein kinase II beta)
- CDH8 (cadherin 8)
- CDKN2A (cyclin dependent kinase inhibitor 2A)
- COL6A3 (collagen type VI alpha 3 chain)
- CTF1 (cardiotrophin 1)
- CYP21A2 (cytochrome P450 family 21 subfamily A member 2)
- DOCK2 (dedicator of cytokinesis 2)
- DPP3 (dipeptidyl peptidase 3)
- FBXO38 (F-box protein 38)
- GFRA1 (GDNF family receptor alpha 1)
- HSD11B1 (hydroxysteroid 11-beta dehydrogenase 1)
- IL3RA (interleukin 3 receptor subunit alpha)
- KRT9 (keratin 9)
- LAD1 (ladinin 1)
- MRPL58 (mitochondrial ribosomal protein L58)
- MYO10 (myosin X)
- NEDD4 (NEDD4 E3 ubiquitin protein ligase)
- NRN1 (neuritin 1)
- PEX13 (peroxisomal biogenesis factor 13)
- PIGR (polymeric immunoglobulin receptor)
- PLA2G2A (phospholipase A2 group IIA)
- RAB11FIP2 (RAB11 family interacting protein 2)
- S100A14 (S100 calcium binding protein A14)
- SAMSN1 (SAM domain, SH3 domain and nuclear localization signals 1)
- SDC4 (syndecan 4)
- SERPINF1 (serpin family F member 1)
- SIPA1 (signal-induced proliferation-associated 1)
- SLC6A16 (solute carrier family 6 member 16)
- SRP54 (signal recognition particle 54)
- TBX3 (T-box transcription factor 3)
- TTK (TTK protein kinase)
- ZNHIT6 (zinc finger HIT-type containing 6)

Set: 19723343-SuppFigure4
Study: PMID:19723343
Link: http://genesigdb.org/genesigdb/signaturedetail.jsp?signatureId=19723343-SuppFigure4
